# LPIN1

Organism: Homo sapiens
Source: miEAA, miRTarBase mature

microRNAs (18):
- hsa-miR-122-5p
- hsa-miR-1289
- hsa-miR-129-5p
- hsa-miR-17-5p
- hsa-miR-27a-3p
- hsa-miR-27b-3p
- hsa-miR-3198
- hsa-miR-335-5p
- hsa-miR-4294
- hsa-miR-4309
- hsa-miR-432-3p
- hsa-miR-4802-3p
- hsa-miR-485-5p
- hsa-miR-489-3p
- hsa-miR-514a-3p
- hsa-miR-514b-3p
- hsa-miR-6514-5p
- hsa-miR-92a-3p
